Organism: Homo sapiens
Source: Human Phenotype Ontology gene annotations

Genes with this phenotype in their diseases (1):
- AGA (aspartylglucosaminidase): aspartylglucosaminuria (OMIM:208400, 3/3)

Phenotype: Reduced tissue aspartylglucosaminidase activity
Activity of aspartylglucosaminidase (AGA; EC 3.5.1.26) in the tissues below the lower limit of normal. AGA activity can be measured in multiple tissues including leukocytes and cultured fibroblasts.
Identifier: HP:6000573
Parent terms: is a Abnormal tissue enzyme concentration or activity
